Compounds and their targets, Probes & Drugs
Organism: Homo sapiens

PD189203: SCN9A (biochemical pActivity 6.29)
PD190664: SCN9A (biochemical pActivity 6.29)
PD191180: SCN9A (biochemical pActivity 6.29)
PD191406: SCN9A (biochemical pActivity 6.29)
PD190322: SCN9A (biochemical pActivity 6.29); SCN5A (biochemical pActivity 7.05)
PD190506: SCN9A (biochemical pActivity 6.29; cellular pActivity 6.29)
PD192354: SCN9A (biochemical pActivity 6.29; cellular pActivity 6.29)
PD192387: SCN9A (biochemical pActivity 6.29; cellular pActivity 6.29)
PD192157: SCN9A (biochemical pActivity 6.29; cellular pActivity 6.29); SCN5A (biochemical pActivity 5.17; cellular pActivity 5.17)
PD190095: SCN9A (biochemical pActivity 6.2; cellular pActivity 6.2)
PD192394: SCN9A (biochemical pActivity 6.2; cellular pActivity 6.2)
PD190389: SCN9A (biochemical pActivity 6.2; cellular pActivity 6.2); SCN5A (biochemical pActivity 5.3; cellular pActivity 5.3); KCNH2 (cellular pActivity 4.9)
PD191932: SCN9A (biochemical pActivity 6.2; cellular pActivity 6.21)
PD190920: SCN9A (biochemical pActivity 6.3)
PD191061: SCN9A (biochemical pActivity 6.3)
PD189971: SCN9A (biochemical pActivity 6.31)
PD190774: SCN9A (biochemical pActivity 6.31)
PD190919: SCN9A (biochemical pActivity 6.31)
PD191179: SCN9A (biochemical pActivity 6.31)
PD189268: SCN9A (biochemical pActivity 6.31; cellular pActivity 6.31)
PD190460: SCN9A (biochemical pActivity 6.31; cellular pActivity 6.31)
PD189707: SCN9A (biochemical pActivity 6.31; cellular pActivity 6.31); SCN5A (biochemical pActivity 5.36; cellular pActivity 5.36); KCNH2 (cellular pActivity 4.96)
PD190044: SCN9A (biochemical pActivity 6.32)
PD190550: SCN9A (biochemical pActivity 6.32)
PD190916: SCN9A (biochemical pActivity 6.32)
PD190917: SCN9A (biochemical pActivity 6.32)
PD191060: SCN9A (biochemical pActivity 6.32)
PD189035: SCN9A (biochemical pActivity 6.32; cellular pActivity 6.32)
PD189224: SCN9A (biochemical pActivity 6.32; cellular pActivity 6.32)
PD189824: SCN9A (biochemical pActivity 6.32; cellular pActivity 6.32)
PD190414: SCN9A (biochemical pActivity 6.32; cellular pActivity 6.32); SCN5A (biochemical pActivity 5.03; cellular pActivity 5.03)
PD190549: SCN9A (biochemical pActivity 6.33)
PD190772: SCN9A (biochemical pActivity 6.33)
PD190773: SCN9A (biochemical pActivity 6.33)
PD191058: SCN9A (biochemical pActivity 6.33)
PD191296: SCN9A (biochemical pActivity 6.33)
PD190222: SCN9A (biochemical pActivity 6.33; cellular pActivity 6.33)
PD191724: SCN9A (biochemical pActivity 6.33; cellular pActivity 6.33)
PD191059: SCN9A (biochemical pActivity 6.33; cellular pActivity 6.33); CYP2C9 (biochemical pActivity 5.86)
PD189315: SCN9A (biochemical pActivity 6.34)
